# VPS52

Organism: Homo sapiens
Source: Enrichr library BioPlex 2017
Set type: proteins that physically interact with the named protein or belong to its complex
Resource: http://bioplex.hms.harvard.edu/

Genes (11):
- BSG (basigin (Ok blood group))
- C4BPB (complement component 4 binding protein beta)
- CD79B (CD79b molecule)
- CNGA3 (cyclic nucleotide gated channel subunit alpha 3)
- EIPR1 (EARP complex and GARP complex interacting protein 1)
- ENOPH1 (enolase-phosphatase 1)
- FAF2 (Fas associated factor family member 2)
- IKBIP (IKBKB interacting protein)
- PSMC5 (proteasome 26S subunit, ATPase 5)
- SPACA1 (sperm acrosome associated 1)
- VPS50 (VPS50 subunit of EARP/GARPII complex)
